# VinSpinIn

Organism: Homo sapiens
Source: Probes & Drugs

Targets (5):
- SPIN1 (spindlin 1): inhibitor; biochemical pActivity 7.37; cellular pActivity 6.57
- SPIN2A (spindlin family member 2A): inhibitor
- SPIN3 (spindlin family member 3): inhibitor; biochemical pActivity 6.88
- SPIN4 (spindlin family member 4): inhibitor; biochemical pActivity 7.74
- SPIN2B (spindlin family member 2B): inhibitor; biochemical pActivity 7.34
